CKAP5
Homo sapiens, miEAA, miRTarBase mature

microRNAs (10):
- hsa-miR-103a-3p
- hsa-miR-130b-3p
- hsa-miR-155-5p
- hsa-miR-15b-5p
- hsa-miR-16-5p
- hsa-miR-186-5p
- hsa-miR-18a-5p
- hsa-miR-21-5p
- hsa-miR-34a-5p
- hsa-miR-484
